Skin - Fibroblasts_1 (cell type enriched in tissue)
Homo sapiens, Human Protein Atlas

Genes (57):
C11orf24, FAM180B, KAZALD1, FNDC1, FBLN7, ITIH5, COL1A2, CLEC3B, RASSF2, APLNR, CCDC80, MXRA5, PPIC, MATN4, FKBP9, TMEM119, STMN3, DCX, CLEC11A, LGALS3BP, MMP23B, COL14A1, PIGT, OLFML2B, NREP,
SLIT3, COL5A1, KCP, LRRC18, F10, CPZ, GPX7, PI16, COL6A2, IFI27L1, LUM, COL6A1, THY1, IFI6, ZNF469, COL5A2, CD248, KCNIP1, SSC5D, CD99, ASIC2, COL1A1, PCOLCE, MYL4, COPZ2,
MASP1, COL3A1, KDELR3, PLBD2, COL18A1, CREB3L1, SPARC
